Organism: Canis lupus familiaris
Source: Gene Ontology annotations
Aspect: molecular function
Evidence codes: IEA electronic annotation

Genes annotated directly (1):
- ALPL: enables, IEA

GO term: phosphoethanolamine phosphatase activity
Catalysis of the reaction: phosphoethanolamine + H2O = ethanolamine + phosphate.
Identifier: GO:0052732
Parent terms: is a phosphatase activity
